Compound: PD228035
Species: Homo sapiens
Database: Probes & Drugs

Targets (6):
- AMPC: biochemical pActivity 4.05
- HTT (huntingtin): biochemical pActivity 4.6
- LMNA (lamin A/C): biochemical pActivity 6.75
- MAPT (microtubule associated protein tau): biochemical pActivity 5.05
- NPC1 (NPC intracellular cholesterol transporter 1): biochemical pActivity 5.5
- RAB9A (RAB9A, member RAS oncogene family): biochemical pActivity 5.7
